# PMC4579349-supp 29.18.1915 Table S9.xlsx-DOWN ERG upperQ-Unnamed 0

Organism: Homo sapiens
Source: Enrichr library Rummagene signatures
Set type: gene sets mined from supplementary tables of open-access papers
Resource: https://rummagene.com/

Labelled down (27):
ARHGAP10 CLIC5 CPSF6 CSF3R DENND1A ERCC3 FCER1G FOXA3 HOMER3 HOXA3 IQGAP2 IRF1 MAP3K7 PARL PCDH7 PCGF2 PKN3 PLXND1 PRRG2 RAPGEF3 RDH12 SEMA4D SIRT3 SLCO3A1 SNRK
TMEM135 WTAP

Study: PMC4579349
